negative regulation of nodal signaling pathway involved in determination of lateral mesoderm left/right asymmetry (GO:1900176)
Mus musculus, miEAA, GO Annotations indirect mature

microRNAs (8):
mmu-miR-466p-5p, mmu-miR-466i-5p, mmu-miR-466e-5p, mmu-miR-466a-5p, mmu-miR-466d-5p, mmu-miR-1187, mmu-miR-466l-5p, mmu-miR-466k
